Organism: Drosophila melanogaster
Source: Alliance of Genome Resources disease annotations
Evidence codes: IEA electronic annotation

Associated genes (2):
- Elp1 (Elongator complex protein 1): implicated via orthology, IEA based on ELP1 (Hsa), Elp1 (Mmu), IKI3 (Sce), elpc-1 (Cel)
- Elp3 (Elongator complex protein 3): implicated via orthology, IEA based on elpc-3 (Cel)

Disease: familial dysautonomia
A hereditary sensory and autonomic neuropathy characterized by progressive degeneration of sensory and autonomic neurons with congenital or neonatal onset resulting in impaired pain and temperature perception and profound dysautonomia that has material basis in homozygous or compound heterozygous mutation in the ELP1 gene on chromosome 9q31. Common signs and symptoms include gastrointestinal dysfunction with vomiting crises, recurrent aspiration pneumonia, altered sensitivity to pain and temperature, extreme blood pressure variability with postural hypotension, hypotonia, decreased or absent deep tendon reflexes, decreased taste and absence of fungiform papillae of the tongue, alacrima, and early or sudden death.
Identifier: DOID:11589
Synonyms: dominant hereditary sensory neuropathy, type 3; dominant hereditary sensory neuropathy, type III; DYS; familial autonomic nervous dysfunction; FD; hereditary and autonomic neuropathy, type III
Parent terms: is a hereditary sensory and autonomic neuropathy; is a autosomal recessive disease; is a syndrome; is a Primary Dysautonomias
